Organism: Rattus norvegicus
Source: Gene Ontology annotations
Aspect: biological process
Evidence codes: IDA direct assay; IEA electronic annotation; ISO sequence orthology; ISS sequence or structural similarity

Genes annotated directly (7):
- Abca7 (ATP binding cassette subfamily A member 7): involved in, ISS; ISO
- Apoe (apolipoprotein E): involved in, ISS; ISO
- Il4 (interleukin 4): involved in, IDA (occurs in microglial cell; has input ComplexPortal:CPX-1110; part of positive regulation of aggrephagy; occurs in microglial cell; has input ComplexPortal:CPX-1183) PMID:18941241; IEA; ISO
- Lrp1 (LDL receptor related protein 1): involved in, ISO
- Rock1 (Rho-associated coiled-coil containing protein kinase 1): involved in, ISO
- Trem2 (triggering receptor expressed on myeloid cells 2): involved in, IEA; ISO
- Ttpa (alpha tocopherol transfer protein): acts upstream of or within, ISO

GO term: positive regulation of amyloid-beta clearance
Any process that activates or increases the frequency, rate or extent of amyloid-beta clearance.
Identifier: GO:1900223
Synonyms: positive regulation of beta-amyloid clearance; up regulation of beta-amyloid clearance; up-regulation of beta-amyloid clearance; upregulation of beta-amyloid clearance
Parent terms: is a positive regulation of multicellular organismal process; is a regulation of amyloid-beta clearance
Regulates: positively regulates amyloid-beta clearance
